Organism: Escherichia coli K-12
Source: Gene Ontology annotations
Aspect: biological process
Evidence codes: EXP inferred from experiment; IBA biological aspect of ancestor; IDA direct assay; IEA electronic annotation; IEP expression pattern; IMP mutant phenotype

Genes annotated directly (10):
- patA: acts upstream of or within, IDA PMID:16023116; IMP PMID:22636776 | involved in, IEA; IBA
- puuB (gamma-glutamylputrescine oxidase): involved in, IMP PMID:15590624; IEA
- puuE (4-aminobutyrate aminotransferase PuuE): acts upstream of or within, IMP PMID:15590624; IMP PMID:20639325
- puuC (gamma-glutamyl-gamma-aminobutyraldehyde dehydrogenase): acts upstream of or within, IMP PMID:15590624 | involved in, IEA
- sad (succinate semialdehyde dehydrogenase (NAD(P)(+)) Sad): acts upstream of or within, IMP PMID:17873044; IEP PMID:20639325 | involved in, IEA
- puuD (gamma-glutamyl-gamma-aminobutyrate hydrolase): acts upstream of or within, IMP PMID:16499623 | involved in, IEA
- puuR (DNA-binding transcriptional repressor PuuR): involved in, IEA
- puuA (glutamate-putrescine ligase): acts upstream of or within, IMP PMID:18495664 | involved in, IEA
- puuP: acts upstream of or within, IMP PMID:19181795 | involved in, IEA
- patD (gamma-aminobutyraldehyde dehydrogenase): acts upstream of or within, EXP PMID:22636776; IMP PMID:3897201 | involved in, IEA

GO term: putrescine catabolic process
The chemical reactions and pathways resulting in the breakdown of putrescine, 1,4-diaminobutane; putrescine is the metabolic precursor of spermidine and spermine.
Identifier: GO:0009447
Synonyms: putrescine breakdown; putrescine catabolism; putrescine degradation
Parent terms: is a polyamine catabolic process; is a putrescine metabolic process
